GO term: cellular response to alkaloid
Species: Canis lupus familiaris
Database: Gene Ontology annotations
Description: Any process that results in a change in state or activity of a cell (in terms of movement, secretion, enzyme production, gene expression, etc.) as a result of an alkaloid stimulus. Alkaloids are a large group of nitrogenous substances found in naturally in plants, many of which have extracts that are pharmacologically active.
Identifier: GO:0071312
Parent terms: is a response to alkaloid; is a cellular response to nitrogen compound
Child terms with annotated genes: cellular response to caffeine (3); cellular response to cocaine (2); cellular response to isoquinoline alkaloid (2); cellular response to staurosporine (2); cellular response to camptothecin (2)
Aspect: biological process
Evidence codes: IBA biological aspect of ancestor; ISS sequence or structural similarity

Genes annotated directly (3):
- HTR1B (5-hydroxytryptamine receptor 1B): involved in, ISS
- PPP1R1B (protein phosphatase 1 regulatory inhibitor subunit 1B): involved in, IBA
- TRPV1 (transient receptor potential cation channel subfamily V member 1): involved in, ISS

Further genes annotated to more specific terms (11):
- RAD51 (RAD51 recombinase)
- CASQ2 (calsequestrin 2)
- OPRM1 (opioid receptor mu 1)
- RYR2 (ryanodine receptor 2)
- SLC1A1 (solute carrier family 1 member 1)
- TGM2 (transglutaminase 2)
- PPP1R9B (protein phosphatase 1 regulatory subunit 9B)
- CASP3 (caspase 3)
- BLM (BLM RecQ like helicase)
- RYR1 (ryanodine receptor 1)
- CASP7 (caspase 7)
